Organism: Xenopus tropicalis
Source: Alliance of Genome Resources disease annotations
Evidence codes: IEA electronic annotation

Associated genes (1):
- tnfrsf1a (TNF receptor superfamily member 1A): implicated via orthology, IEA based on TNFRSF1A (Hsa); IEA based on Tnfrsf1a (Mmu)

Disease: TNF receptor-associated periodic syndrome
An autoinflammatory disease characterized by recurrent fever, abdominal pain, localized tender skin lesions, arthralgia and myalgia associated with skin, joint, ocular and serosal inflammation that has material basis in heterozygous mutation in the TNFRSF1A gene on chromosome 12p13.
Identifier: DOID:0090018
Synonyms: autosomal dominant familial periodic fever; familial hibernian fever; FHF; FPF; hibernian fever; TNF receptor 1-associated periodic syndrome
Parent terms: is a autosomal dominant disease; is a autoinflammatory disease; is a Hereditary Autoinflammatory Diseases
